microRNA set: HS6ST2
Species: Homo sapiens
Database: miEAA, NPInter mature

microRNAs (24):
hsa-miR-1305, hsa-miR-1323, hsa-miR-140-3p, hsa-miR-149-3p, hsa-miR-152-3p, hsa-miR-24-2-5p, hsa-miR-3074-3p, hsa-miR-3120-3p, hsa-miR-330-3p, hsa-miR-33a-3p, hsa-miR-374a-3p, hsa-miR-412-3p, hsa-miR-4275, hsa-miR-4307, hsa-miR-4328, hsa-miR-454-3p, hsa-miR-494-3p, hsa-miR-501-3p, hsa-miR-502-3p, hsa-miR-548o-3p, hsa-miR-548p, hsa-miR-548x-3p, hsa-miR-582-3p, hsa-miR-892b
